LRRC37A3 (Homo sapiens): relations recorded in curated interaction databases

LRRC37A3 interacts with APEX1 (BioGRID) [PMID 28986522]; NR3C1 (BioGRID) [PMID 31182584].